Gene list: cxcr4
Organism: Homo sapiens
Source: Harmonizome dataset GeneRIF Biological Term Annotations
Set type: biological term
Association: gene-biological term associations from literature-supported statements describing functions of genes
Measurement: association by literature curation
chemokine (C-X-C motif) receptor 4. This gene encodes a CXC chemokine receptor specific for stromal cell-derived factor-1. The protein has 7 transmembrane regions and is located on the cell surface. It acts with the CD4 protein to support HIV entry into cells and is also highly expressed in breast cancer cells. Mutations in this gene have been associated with WHIM (warts, hypogammaglobulinemia, infections, and myelokathexis) syndrome. Alternate transcriptional splice variants, encoding different isoforms, have been characterized. [provided by RefSeq, Jul 2008] (NCBI Entrez Gene Database, 7852)

Genes (238):
FOXP3, TSC2, IL2, CCL5, TP53, ABL1, IFNG, ZBTB16, MIR137, CDKN2A, NEUROG3, MIR9-1, CXCR3, WNT5A, HIF1A, HNRNPA2B1, TLR3, TFF2, PLAUR, CTNNB1, MMP14, GLIPR1, MAP2K1, IL7R, DEFB103B,
RPL21P7, ARRB1, FBXW7, PGK1, IL18, DNMT3B, TNFSF11, IFNA1, NR3C2, CXCL14, CXCR1, CXCL9, GNA13, ERBB2, FLT4, PTGS2, ZG16B, ETV4, GRK6, CCL20, NRP2, PRKCZ, IGF2, MIR367, CCR6,
MIR9-3, HGF, NANOG, FOXO1, PTEN, ABCB1, RHOD, DNMT3A, SLIT1, CCR1, VEGFC, DOCK1, EPAS1, ITCH, IL7, JAK2, MLH1, CD44, MAP2K2, CCL2, PLEC, IGF1R, MAPK3, NR2F1, TPBG,
TLR2, PRKCA, IL4, FOXC2, GLI1, KCNH2, MIR139, PPP2R2B, CCR5, ARRB2, SELL, SLIT2, NEWENTRY, PROM1, TGFB1, CTTN, MAPK14, FOXC1, CD74, TLR7, CDH3, BCL10, VCAM1, CA9, SHH,
WWP1, ITGB1, S100A4, MIR9-2, ESR1, UBE2I, VEGFA, MSH2, CD164, CMKLR1, MMP9, BRAF, MIR126, HHEX, OPRK1, LYN, TNF, GSTP1, ITGAL, TCF7L2, CCR4, MMP1, VAV1, CD40, IL13,
USP8, SNF8, CD34, BRCA1, CD14, FLT3, CXCL2, CXCL11, CXCL10, MIR146A, KLF2, CD9, CCR7, NFKB1, LIMK1, OPRL1, TCF4, LIF, TERT, PDGFRB, CARD10, MIR133B, EGF, CEL, RAC1,
MYH9, PDGFB, BMP4, KIT, FOS, MALT1, KDR, ADRB2, ALOX15, GRK5, CTNNA1, NUCLEOLIN, CCR3, CXCR4, GRK2, CX3CR1, COL1A2, STAT3, MIR302A, EGFR, PTK2, DNMT1, PMAIP1, PAX3, MYD88,
CXCR2, IL6, ITGB3, TGFA, FLT1, YY1, PTGER2, ITGB2, CD4, CXCL12, DTX3L, ATM, ZAP70, TPST1, GRK3, MMP13, MAPK1, SLIT3, SGK3, CXCL8, FAM241A, CCR2, NPM1, ITGA4, CFL1,
BRMS1, TLR4, CD63, ST13, DEFB103A, MIR494, ACKR3, KRT19, RND3, OPRD1, THADA, BCL2L1, PF4, EDNRA, SMAD7, CAV1, FOXA2, MDM2, NHERF1, AR, MET, SRC, ERG, MIF, VHL,
CR2, TNFSF10, TWIST1, BAK1, HMGB1, MIR150, MAML2, DNAJC14, CEBPB, AKT1, MMP7, MTOR, STAMBP
